Organism: Caenorhabditis elegans
Source: GTRD 18.06
Method: at least one ChIP-seq meta-cluster of the factor in the promoter, -1000 to +100 bp from the transcription start site

Bound genes (1834):
M117.12, H38K22.8, T26C11.10, C08D8.6, JC8.17, cogc-2, T03F7.8, B0041.9, Y74C9A.6, tag-65, wee-1.3, tba-2, pdi-6, Y39B6A.43, F25H9.2, brc-1, edc-4, W01D2.7, ZK1010.10, F08B6.6, F48E3.11, Y20F4.8, ags-3, F57G12.1, H35N09.2,
T06E8.4, zfr-1, eas-1, bet-2, ahsa-1, npp-7, 21ur-8889, W01G7.4, Y37E3.27, ric-7, sls-2.4, manf-1, hsr-9, aha-1, rpb-7, gtsf-1, chmp-7, tiar-2, C06A6.2, crh-2, mgrn-1, C14F5.10, tag-273, vha-12, F53C11.4,
21ur-8870, aka-1, ppm-2, Y52B11A.19, ccar-1, ZC506.1, nduc-2, W01D2.9, K01G5.10, nhl-2, K07D4.1, eif-3.B, rps-3A, Y38C1AA.1, C33G3.t2, T07H6.t2, R151.11, npp-19, rpb-11, Y48C3A.25, ZK484.6, Y53G8AM.8, C56C10.15, jmjd-1.2, aman-2,
ift-81, cdk-11.2, syf-2, Y53F4B.11, him-19, B0524.6, hgap-1, 21ur-13751, H06I04.11, agl-1, nurf-1, F57F5.t1, mrpl-12, 21ur-2427, hpo-9, Y39A1A.28, mir-2218.1, B0393.12, F27C1.4, his-4, sls-2.2, Y49F6B.2, 21ur-12468, F36D3.1, W06H8.6,
K08F4.3, Y67D8A.7, igcm-3, F09E5.3, bre-4, R07G3.14, rps-23, ints-4, 21ur-13033, 21ur-2237, dot-1.1, C17H11.4, F38E9.8, pals-22, rps-13, rpl-15, eel-1, hpk-1, did-2, sup-6, W03C9.5, B0284.3, Y105C5B.19, ZC434.4, ekl-4,
C14F11.14, 21ur-10101, W03F8.4, K12H4.5, F22E12.10, C43G2.26, R12C12.8, 21ur-270, ech-5, hsp-1, C02F4.10, ciao-1, W03G11.t1, F12F6.14, C52E4.8, Y51A2D.36, lit-1, F59A2.5, B0379.9, C25F6.12, 21ur-1908, cyp-25A4, hst-2, hmg-1.2, Y82E9BR.19,
vps-2, melo-1, Y71H9A.9, F38B7.3, ndua-2, C24F3.2, Y51B9A.13, glit-1, F25H2.15, emb-1, F36A2.7, pde-12, aakg-1, Y48G8AL.18, atfs-1, M02D8.3, rsd-3, hmp-1, rpl-31, F31F7.5, eor-2, pabp-2, Y37E3.21, smu-2, hil-2,
lem-2, Y73C8B.2, hat-1, ZK20.8, rpl-38, 21ur-14718, fbxa-137, tasp-1, ile-2, 21ur-14704, Y18D10A.3, 21ur-14312, rde-4, mom-1, R06C1.8, eef-1A.2, F54E7.11, F52D10.12, DY3.9, C29E4.12, rpl-23, C56E6.11, asd-1, ins-39, B0393.10,
Y92H12BM.1, 21ur-14817, E04F6.6, C26C6.13, T04C12.18, Y57A10A.38, T25C12.7, F57F5.7, C42D8.t1, dli-1, W01D2.3, F33H2.3, C33G3.12, C26F1.14, tim-1, C25F6.15, F28D1.13, dnj-13, F08G2.13, F38E11.10, Y75B8A.18, rpt-4, 21ur-12279, grp-1, nol-14,
hyls-1, luc-7L3, F01G4.6, pals-27, gst-43, Y24D9A.9, wve-1, F28C10.3, K10D2.5, rga-8, T06E8.2, nmat-2, C16H3.6, abtm-1, his-59, duxl-1, bltp-3B, cec-5, Y73F8A.1173, T28B11.18, nhr-228, unc-84, F39B2.3, sym-4, sod-2,
WBGene00195249, mex-1, cyb-1, rbd-1, W06H8.17, slc-25A42, his-24, hpo-29, C34G6.13, mca-2, mab-20, lido-7, F13D11.14, his-31, calf-1, C28G1.9, smy-3, 21ur-4977, mdt-26, Y50D4C.5, M142.5, arp-11, fib-1, hmg-11, Y37E3.22,
icd-1, hrpf-1, snr-6, coh-1, syx-5, F17C11.15, Y48G8AL.17, pkhm-2, eor-1, Y54G11A.2, Y53C12A.3, dhhc-14, F53A2.9, T24B8.22, 21ur-150, mir-51, ergi-3, T22C1.14, unc-14, F47B8.3, pdhk-2, Y59C2A.3, npp-18, F08G12.3, T24G10.2,
rabr-1, ssup-72, aip-1, islo-1, ift-43, 21ur-11631, H13N06.9, T28F4.1, sar-1, orc-1, C37H5.16, cash-1, daf-19, gfi-3, T07A9.15, kbp-3, F07H5.5, C28G1.2, W06A11.4, WBGene00016041, F58D5.t1, aps-1, fbxl-2, H06I04.13, LLC1.120,
F44E5.4, lin-59, K02B9.9, Y23H5A.9, hcp-1, eif-3.C, Y50D4A.4, mir-8201, usp-39, smo-1, B0350.80, npp-13, F18H3.1, rpl-3, spt-5, eelo-2, pqn-87, ubc-20, mir-1831, R107.5, zfp-1, ZK858.6, M28.13, C06G1.t1, ceh-39,
thum-1, cyb-3, Y77E11A.7, ostd-1, vig-1, cox-4, Y37A1B.336, vpr-1, W08E3.4, F45H7.t1, cnt-1, ruvb-2, D1065.7, K08A8.4, algn-6, Y105C5A.1268, fbxa-153, his-67, F52D10.7, tag-30, use-1, gmn-1, hda-6, swp-1, his-32,
ssb-1, vha-1, ndub-3, nrde-4, num-1, tre-1, alg-1, eif-3.I, atp-1, T28F4.7, tbc-9, cgh-1, knl-3, rps-24, vps-32.1, R01H5.2, lin-9, Y37A1B.333, VF15C11L.1, set-26, Y92H12BR.2, lmd-1, htz-1, orc-5, lin-13,
C24F3.7, ostf-4, Y48B6A.21, rps-19, rpl-39, ears-2, unc-33, DL2.2, bath-36, ecps-1, D1086.3, mdf-2, F44E5.14, F54E4.14, mir-58.1, W04C9.6, K11D2.4, hil-3, F14H8.8, T06E6.1, K04B12.2, K02F2.11, C09H10.11, tag-325, ZK1307.8,
T14B4.3, K01A11.3, R06C1.4, sys-1, rpl-12, linc-81, ife-2, btbd-10, cec-1, Y71G12B.35, rpl-18, F56A8.10, ZK792.10, his-64, mak-2, 21ur-11977, cyn-5, rnh-2, kle-2, Y71A12B.18, T27A3.9, rpl-11.2, T23H2.3, unc-85, C17H12.2,
W02H3.t1, imb-1, F09G2.2, his-60, Y53C12B.1, cyn-8, 21ur-2072, C08F8.13, ttc-7, F26E4.14, atf-6, rpl-35, lep-2, bre-5, mrps-7, H13N06.10, rbm-39, atg-16.2, pcn-1, T27A1.1, Y57G11C.3, ahcy-1, T05A7.6, icl-1, C25A1.16,
scc-2, F47F6.15, top-2, rpl-28, rpl-19, K08A8.8, T23F11.10, bli-6, srh-2, C27D6.14, T08B6.64, taf-12, fbxb-85, spat-3, C16A3.11, F27D4.10, ttll-4, R06A10.4, E01G4.7, W03C9.9, ogt-1, alg-5, sgt-1, cdk-7, M01G5.1,
Y38E10A.24, fbxb-58, Y53F4B.9, Y43F8C.22, ucr-2.2, rpsa-1, pqn-21, puf-9, T02E1.2, Y53C12A.11, ddx-17, enu-3.1, T14G11.1, ptrn-1, cox-5B, nra-2, F36D4.9, ZK154.5, arx-2, B0250.15, cyc-2.1, gpa-7, clsp-1, mnat-1, cdc-48.1,
vnut-1, K06H7.7, toe-1, F40F11.3, wrb-1, W05H12.4, F59F3.10, gly-12, 21ur-6721, pab-2, rpl-36A, tmed-3, T20F10.2, eif-2Bgamma, D2024.15, F44E7.17, sqv-3, mir-52, vha-19, F54G8.6, npp-12, rme-8, picd-1, dad-1, F46G11.14,
rsp-3, cmtr-1, ceh-20, col-71, hsp-16.2, K01G5.11, F58G1.11, eef-1G, F29B9.11, 21ur-10547, Y37B11A.3, 21ur-7869, C08B11.13, B0250.19, mans-3, linc-92, mage-1, R186.8, sna-3, mig-5, K04B12.8, ubxn-3, F57A10.2, Y37E3.20, C05D2.12,
aqp-2, swsn-1, C15C6.3, C54E4.10, vps-25, rsr-1, rps-12, nola-3, C39F7.7, K02B9.6, ccdc-47, dpm-3, C55A6.1, lin-28, snx-3, ZK994.t2, rps-11, zoo-1, golg-4, rpb-10, Y37A1B.332, T18D3.9, atg-16.1, his-6, anr-3,
T26A8.6, dscc-1, R13G10.5, Y41D4A.6, E02D9.1, R07E4.5, F54C9.14, Y39E4B.6, spc-1, tiar-1, 21ur-14492, ZK973.8, arx-6, 21ur-10250, Y34B4A.15, crt-1, epg-2, F53B3.10, rpl-32, cup-2, C26C6.14, syd-2, sucl-1, F41D9.t3, nosr-1,
F57G12.6, F22F1.6, K02G10.9, cox-6A, inf-1, rsp-8, gmeb-1, cyp-25A5, nfyc-1, mrck-1, gmps-1, klp-13, eif-2A, mir-54, xpo-2, F26A3.7, Y38E10A.22, W08E12.7, pcrg-1, dnc-1, ubh-4, nduf-6, eat-16, T03F1.12, R13A5.16,
F54D5.22, vps-60, tbc-14, M02F4.t1, R03G5.6, tag-266, M79.14, 21ur-3285, F53C11.5, sax-1, M79.11, tufm-1, unc-69, tsr-2, prp-40, dld-1, dlg-1, Y106G6E.7, D1065.6, C33E10.9, exos-8, set-21, scpr-1, nucb-1, C01G10.7,
21ur-1645, unc-73, F20D12.12, rps-18, VF15C11L.2, Y73E7A.1, C36A4.12, C45B11.9, phf-34, F53B3.12, vps-51, Y71F9AL.19, nipi-3, snf-7, F55A11.1, ZK899.t1, C34F6.18, nbet-1, coa-5, F27C1.2, fkb-7, 21ur-6144, Y82E9BR.30, polh-1, Y46E12BL.2,
F54D5.9, C54H2.10, suca-1, F46G11.t1, maea-1, hum-5, F40F9.15, npp-8, his-5, pkc-3, mrpr-1, unc-16, rab-1, F12F6.13, ric-19, unc-115, ftt-2, eif-3.J, eif-3.G, his-3, sco-1, F38H4.15, smgl-2, smy-2, vbh-1,
sec-61.B, rrn-4.7, snx-1, C28G1.t1, wdr-46, C35E7.4, sec-61.A, dnj-12, T28B11.14, pbrm-1, daf-3, unc-50, isp-1, C17C3.22, C10G11.13, Y54G11A.17, C25F6.26, trap-1, C37H5.5, apb-1, 21ur-14806, W05H9.4, sdha-1, F25D7.11, H06I04.12,
F54C9.16, W03F9.1, rbc-2, F44E5.5, aps-3, zfp-3, Y18D10A.4, Y45G12B.2, idh-2, Y48G1A.7, vps-35, D2021.6, 21ur-15419, F47B10.12, W06B11.7, F59C6.15, fcd-2, exos-4.1, 21ur-11261, gpap-1, M01F1.4, F56C11.3, Y55F3BR.15, str-12, snr-1,
linc-78, car-1, mekk-3, F08G2.5, M03D4.78, npp-25, sec-24.1, K02E2.11, T02E1.9, sec-62, nspc-17, 21ur-14027, sas-6, F58F12.1, ZK593.14, T04C10.7, golg-5, sin-3, cacn-1, 21ur-13014, bir-1, 21ur-12945, dhhc-1, Y51H4A.939, nhr-59,
rpl-34, 21ur-10581, F28F8.7, T24B8.3, pri-2, rps-20, ifg-1, fkb-6, Y43B11AR.7, linc-58, par-5, Y50D4A.5, usp-14, tram-1, srpr-2.2, mrpl-37, C06A1.9, linc-27, hsp-110, haf-3, utx-1, rab-8, npp-14, C26F1.3, mrpl-28,
mrg-1, tos-1, 21ur-10433, grld-1, sec-61.G, F09A5.11, Y92H12BR.3, F25B4.4, sac-2, R04F11.2, F46H5.2, Y71H2AM.20, cpsf-1, rad-51, mafr-1, cbp-1, R160.11, 21ur-7216, lst-5, rae-1, M02F4.t2, syf-1, ntl-11, T16G1.18, pigm-1,
21ur-8662, 21ur-10205, W04C9.2, Y39A1A.21, Y105C5A.1272, rpt-2, epg-4, T04F8.2, hrpu-2, 21ur-12120, bop-1, wapl-1, cct-8, F38E11.25, 21ur-6496, xbp-1, K07D4.2, gon-14, C06A6.14, R144.16, dcn-1, 21ur-7749, lin-35, Y53F4B.48, F26F4.14,
C18D11.3, F53C3.6, sup-39, C01B10.49, C30C11.14, F53G12.16, sod-1, linc-91, mcm-10, 21ur-9015, ucr-2.1, pqbp-1.2, ZK899.10, tts-2, rad-54.L, Y22D7AL.10, 21ur-14662, ubc-3, mrpl-45, W06H8.5, mrpl-17, znf-598, Y67H2A.10, kgb-1, C36B1.16,
uncp-18, F59A7.8, lias-1, F57B10.17, wshc-2, R06C1.10, 21ur-6661, pos-1, T28B11.1, jtr-1, pir-2, rfc-4, Y47D3B.15, C05B10.19, tctn-1, lpd-6, vps-72, ZK593.13, WBGene00021803, Y67D8A.6, malt-1, hmg-4, K02B9.10, F17E5.2, rsl-24D1,
sav-1, F22E12.9, lst-6, slmp-1, immt-1, 21ur-6138, pak-2, T28B11.17, fld-1, Y39G10AR.11, F38E11.9, Y87G2A.18, larp-1, npp-9, cnnm-2, F39H11.1, K11H12.12, phf-15, F58H1.3, F33C8.7, K11H12.13, C47E8.4, rpl-7A, linc-103, F56B3.11,
let-92, srpa-72, Y44A6C.1, F02C12.3, 21ur-13424, epg-6, T24B8.7, idhb-1, mrps-17, spin-4, rps-26, snrp-40.1, ZC204.13, Y37A1B.337, Y39A1A.22, ctf-4, prp-19, F09E5.9, tost-1, miz-1, 21ur-1368, rpl-14, pqn-51, dcaf-13, R05F9.14,
mir-353, rpl-18A, drr-2, C05D2.13, sms-2, 21ur-944, asg-1, 21ur-12119, cyn-7, 21ur-12378, Y47D3B.16, famh-136, 21ur-7304, F46G11.19, iff-2, M110.3, Y71G12B.30, 21ur-11966, rad-23, cept-2, copb-2, rpl-6, EEED8.15, spat-1, pfs-2,
C25A11.2, 21ur-11900, C55A6.10, dnbp-1, ari-1.4, lin-7, cye-1, nuo-2, cup-14, epn-1, F29C4.9, ubxn-6, C52E4.7, T28D9.1, C53H9.3, M01F1.9, Y43F8B.2, snu-13, zen-4, 21ur-3995, asg-2, ave-1, his-62, lsm-7, cdk-4,
C16C2.7, ile-1, flap-1, maa-1, dnj-20, jmjd-4, wdfy-3, dnj-29, C24H10.2, acy-1, ska-3, cct-7, pfd-1, C34F6.7, T27A3.12, pqn-41, hex-3, fkh-7, rpl-5, linc-60, Y97E10AR.1, Y38A10A.8, rbg-3, wwp-1, F13D11.13,
tag-294, R186.3, Y43F8C.t3, Y57G11A.225, 21ur-14797, 21ur-15257, sqd-1, apa-2, B0350.84, sls-2.1, his-37, ZK377.13, gsa-1, mir-56, R01B10.7, pph-4.1, M79.15, cap-2, vha-18, timm-17B.1, lin-40, nhr-142, acin-1, mob-3, Y32G9A.2,
idha-1, lec-1, rps-14, eef-2, pdhb-1, mir-43, clu-1, W02D9.2, T04C12.24, F40G9.6, F56F3.11, Y37E3.29, attf-3, F54D5.21, asb-2, exoc-8, rps-21, F07E5.5, pnn-1, Y57G11C.1141, maph-1.1, dnj-5, vang-1, 21ur-2599, Y54F10BM.9,
lgg-1, his-68, K08F4.14, F44E7.4, din-1, linc-153, 21ur-1359, C33A12.3, evl-14, twf-2, Y55F3BR.17, C25F6.11, W05B2.8, ztf-3, ept-1, C25A1.15, F40F11.5, dsh-2, ppm-1.A, sop-2, rsp-7, T19C3.11, rpn-12, C39F7.5, F42C5.14,
mog-4, F46G11.11, fust-1, 21ur-664, adr-1, 21ur-8595, F42G8.16, phb-1, C10G11.12, trap-2, mtm-3, pqn-59, C14F5.11, scpl-1, Y17G7B.18, jhdm-1, popl-1, moag-4, C18B2.4, bath-42, mdt-19, Y82E9BR.27, sto-4, tres-1, ncs-2,
C26E6.13, 21ur-11836, F31F7.6, xnp-1, uev-1, F54C9.17, unc-40, Y32G9A.13, tent-5, ZK994.7, 21ur-13468, F38A5.2, cpz-1, ZC13.1, pas-4, dnj-14, fbxc-33, gst-27, F10D7.5, 21ur-1815, Y17D7C.3, C16H3.t1, R04D3.t3, rpl-17, F53H4.6,
R01H5.t1, T20B12.3, rps-28, sls-2.8, C37A2.t1, pinn-1, pdi-2, emc-1, Y119C1A.1, F26E4.16, C17H12.31, C35B8.3, pqn-70, C46C2.7, rps-27, penr-1, hsp-6, T14F9.14, C03A3.2, myrf-2, ZK688.5, cox-6C, Y54F10AL.1, peb-1, ZC21.10,
F25H2.4, C52E4.14, wts-1, K06H7.2, icp-1, Y38F2AR.16, C35B8.6, uggt-1, ntl-2.1, C24H12.4, nxt-1, R151.12, sym-3, arf-1, C33A11.2, cyl-1, tag-131, W01H2.11, lin-53, nol-58, plrg-1, 21ur-4225, F32D8.13, K07C5.11, meic-1,
C46C2.2, dnj-28, rps-4, zipt-7.2, M04F3.4, ify-1, C36E6.2, myrf-1, ndk-1, Y50D4A.1, tomm-20, F31D4.2, ain-1, Y41E3.1, Y24D9A.10, aak-2, Y57G11C.1145, rps-10, fahd-1, ran-4, C27C12.4, 21ur-12380, gex-2, snx-13, swsn-3,
nol-10, hmgs-1, sti-1, mig-38, lrk-1, rps-17, mir-354, F44E7.9, mfsd-13.1, hrpu-1, rab-6.2, Y111B2A.12, spcs-2, linc-118, D2021.5, C14B9.10, hrpa-1, eif-3.E, T13H2.9, Y53F4B.47, Y49E10.16, egg-5, ufd-2, rcat-1, rpa-2,
C01G12.12, kbp-4, Y45F10D.7, tub-2, C34C12.8, Y44A6C.4, Y111B2A.32, lgg-2, K02G10.14, trap-3, ddp-1, T28D9.11, 21ur-184, T03F7.14, Y38A10A.10, tap-1, C25F6.10, inx-2, F54D8.6, thoc-7, mir-8186.2, rpn-9, copa-1, lpd-2, rpl-41.2,
imb-2, F59C6.19, W06H8.16, 21ur-10927, dhhc-9, F22F1.t7, mir-5549, F22B3.19, C37C3.16, rpl-36, nhr-58, 21ur-13227, M04B2.11, rsp-2, mir-55, M117.3, nhr-49, hrpr-1, Y49A10A.2, 21ur-3216, rbm-3.1, F13E9.11, C07A12.19, prp-21, ZC443.3,
bag-1, Y47D3A.1, col-72, Y59A8B.24, madd-3, Y75B8A.19, F46G11.t2, enri-1, C05E4.16, B0041.8, mev-1, rab-7, B0412.6, F13D11.9, mep-1, C53H9.2, F09C8.2, pola-1, rpl-21, pdi-3, F13C5.2, lpd-7, Y71F9AL.9, snfc-5, F38H4.16,
tsp-21, cnk-1, mir-42, nars-1, rpl-4, C15C7.12, T04C10.8, eif-1.A, T13C5.6, F21C10.10, F54E4.17, hsp-60, C02B4.t1, vha-15, F47G6.t1, Y65B4BR.10, R04D3.t2, F39B2.14, tmem-107, rpl-27A, R07E4.3, B0491.6, knl-1, F09E5.22, cpr-9,
F52D10.9, rps-29, npp-3, farl-11, ubl-5, orc-4, ndua-8, tag-353, miro-1, D1007.22, tin-9.2, Y73F8A.37, snr-2, ZK899.9, gtbp-1, set-4, C31E10.5, nduv-3, pid-3, F48C1.3, F42C5.16, C04A11.t1, atp-2, Y59E9AL.36, Y51A2D.37,
agt-2, fau-1, F20D1.3, F54D5.5, C01B10.48, gcc-1, Y46E12BL.9, C09H10.13, set-16, cdc-6, F19B10.1, mrpl-49, Y105E8B.15, sre-23, unc-108, T23F6.3, C02B4.3, Y55F3AR.2, sec-3, jph-1, dnj-9, H06I04.8, hinf-1, H06I04.9, lin-15B,
rps-3, ifet-1, ZK678.11, 21ur-15210, DY3.11, supr-1, zip-2, rfp-1, mtx-1, F53G12.12, C37H5.15, atp-3, R04F11.5, F29G9.10, gex-3, C26E6.14, unc-112, Y49F6B.8, R04E5.9, pmlr-1, gsox-1, rab-11.1, rbr-2, hyl-2, hrpf-2,
F32B5.9, ZK265.10, C24G6.12, mbk-1, cert-1, arv-1, W03H9.2, rps-15A, lhgd-1, madf-11, vab-10, T10B5.4, sri-5, F54D10.5, B0546.4, hsp-16.41, rpl-24, his-61, 21ur-3824, R07E5.17, F59C6.18, C08D8.3, sfxn-1.2, M03C11.3, Y59A8B.37,
imp-2, ubr-4, tbcd-1, nhr-255, F08D12.12, mir-44, Y110A7A.24, dpy-27, 21ur-13138, ubq-2, slc-25A46, nhr-34, C26F1.13, C14A11.9, 21ur-9639, dhs-11, C02F5.10, C35D10.18, Y71H2AM.3, lelo-4, K08F11.6, C07E3.15, epg-7, teg-1, rpl-7,
rps-15, unc-37, orc-3, K10C3.10, Y87G2A.1, F56F3.10, F25D7.9, ZK512.1, cdc-42, T14F9.12, Y55F3BR.9, eef-1A.1, K08F8.12, ZK678.t1, T28D9.13, pdtf-1, F41H10.4, czw-1, pbs-7, dnj-19, Y82E9BR.3, T10B5.13, T10B5.3, gpb-2, 21ur-6651,
21ur-10890, lbp-4, C34C12.12, C24G6.10, Y41E3.459, K08D10.13, H41C03.3, cebp-2, skr-21, F57C2.5, F54C9.12, atad-3, icd-2, C16D9.11, Y105E8B.7, C27C12.1, T19E7.25, rsp-6, snt-2, C18B12.9, T27A8.8, 21ur-8623, C52B9.4, clec-104, F17C8.10,
gob-1, rpn-3, 21ur-11063, 21ur-5578, intk-1, col-38, K04G7.1, hrpk-1, 21ur-6499, ndub-8, rps-27A, snr-4, imb-3, nog-1, K07A1.10, 21ur-14983, T28B8.1, taf-4, rpl-13, R13A5.7, Y40B1B.7, C46C2.12, C33A12.4, tag-340, 21ur-2361,
Y17G9B.5, rpl-10a, K08F11.7, ubc-12, cmt-1, algn-5, nrde-2, R10E11.10, ppm-1.H, sls-1.11, attf-2, dpy-23, C17G1.9, prp-8, tag-267, C26C6.12, sem-5, 21ur-7955, cct-1, K07C5.2, nos-3, AH9.7, glr-6, F54E7.10, 21ur-8660,
hsp-3, rpl-22, F54A3.10, rab-5, Y37E11AM.2, pdp-1, F11A10.6, F40B5.2, W09G10.t1, Y41D4B.4, swsn-7, kin-29, Y116A8A.10, 21ur-15008, lmd-2, madf-2, F54D5.18, disl-2, sec-15, otub-2, F36A2.9, C01A2.1, mxl-2, Y48G8AL.19, F22B3.16,
F16B12.6, C26E6.15, Y41D4A.4, 21ur-15024, cox-6B, rbm-3.2, W06H8.12, madf-9, Y111B2A.33, lir-3, B0412.7, cox-5A, elof-1, bra-1, M04B2.12, nol-56, pab-1, nhr-64, Y54E10BR.2, par-2, B0511.17, F47G4.13, ZK20.9, atm-1, K10B3.5,
F25D1.11, lin-5, gcy-33, ceh-38, usp-4, zipt-9, mtm-5, 21ur-6279, lin-38, ccz-1, ubql-1, 21ur-13946, smrd-1, ttc-5, Y39G10AR.9, mvk-1, 21ur-13616, seip-1, ero-1, C34D10.1, T24B8.12, Y38E10A.t1, rbc-1, 21ur-13955, atx-2,
Y34B4A.7, dnj-11, emb-5, T24B8.21, C10G11.15, acs-19, C07A9.9, C31E10.6, cyc-1, C42D8.14, mdl-1, rpl-9, Y25C1A.8, F09G2.14, sec-16A.2, C18B12.4, acl-1, mrps-10, mcd-1, chaf-2, K07E8.15, rpl-37A, B0511.12, sax-2, Y119D3B.12,
rnp-2, ubc-6, pash-1, K11H12.8, F36H1.17, dkc-1, sftb-6, rpl-30, lin-54, hil-7, lin-46, ZC443.8, C45B11.8, 21ur-1261, Y55F3BR.19, Y38F2AR.14, rab-18, hst-6, smr-1, C37C3.9, vha-8, txdc-9, Y44E3A.1, mek-1, D1037.1,
Y75B8A.31, rsp-1, T18D3.1, mrps-15, hsp-90, mrpl-35, Y75B8A.23, nduf-11, F16A11.7, rpl-8, nsf-1, 21ur-7725, T16G1.9, Y75B12B.16, Y43F8C.3, D1007.20, scpl-3, mrpl-55, enpl-1, T07A9.12, Y54E10A.10, C34E10.10, egrh-2, gsp-2, Y74C9A.9,
zip-4, nsun-1, Y47D3B.20, W07E6.5, nuo-1, M106.6, C37C3.2, C34C12.2, cebp-1, C43G2.25, mrpl-15, abl-1, ash-2, xnd-1, cls-2, rpl-29, rpl-35A, ran-1, rgs-1, Y54G2A.40, rpb-3, cfim-1, dnsn-1, sftd-3, wip-1,
lin-23, C10F3.15, F33C8.9, K07A1.15, Y48C3A.20, T19E7.29, ndab-2, F27C1.17, mdt-9, F46H5.4, F54D8.7, cel-1, rpb-5, T06D8.9, klp-18, akt-2, vab-1, serp-1.1, dyf-3, C29F7.3, ZC204.14, C30E1.9, drap-1, C16H3.3, Y62E10A.20,
vha-13, chd-7, Y39G8B.2, 21ur-15064, C37A2.8, mut-15, act-2, mtcu-2, gldi-1, act-1, mcrs-1, cox-14, 21ur-6681, C18A11.13, his-63, nhr-47, rpn-11, rsu-1, T02C12.6, pas-3, F57A8.1, nfx-1, mcm-4, taf-3, lev-9,
C10G11.17, M163.19, sup-17, 21ur-12807, C27F2.9, tmed-10, F47F6.13, pac-1, frg-1

Factor: hcp-6 (Condensin-2 complex subunit hcp-6)
